Organism: Homo sapiens
Source: Enrichr library HuBMAP ASCTplusB augmented 2022
Set type: marker genes of a cell type
Resource: https://hubmapconsortium.github.io/ccf-asct-reporter/

Genes (107):
AGPAT2, AIRE, AK4, APLNR, BCAM, C12orf56, C1QB, C1QC, C1S, C3, C7, CALML3, CCDC3, CCL19, CCL21, CCL25, CD209, CD63, CD68, CDH3, CFC1, CGNL1, CLEC1A, CLIC2, CLTCL1,
CLU, CNTN4, COL15A1, COL27A1, COX7A1, CPXM2, CREG1, CRIPTO, CTSV, CYP26B1, DCN, DNASE1L1, DPT, DSC2, DSC3, DSG3, DSP, EPN2, FAS, FCGR3A, FGFR2, FKBP9, FOXN1, FRMD1, FUCA2,
GNG11, GPNMB, GRN, HAO2, HNMT, HS1BP3, ICAM1, IFI27, IFIT3, INPP1, IRS4, KANK4, KRT5, LACC1, MFAP5, MMRN2, MUC3A, MYH8, NFKBIE, NPC2, NPFFR2, NUDT16, OLFML2A, PALMD, PDLIM1,
PDPN, PKP1, PLTP, PNMA8A, PRSS16, PRSS8, PSMB11, RAB42, RNASE1, ROBO2, S100A14, SCX, SEMA4B, SERPINB5, SIGLEC7, SLC17A8, SLC25A43, SLC46A1, SLC66A2, SLCO2B1, SLIT3, SYNPO2, TBATA, TFF3, TMEM150C,
TNC, TNFSF13, TP53AIP1, TP53I11, TP53I3, TYMP, UBD

Set: Cortical Thymic Epithelial cell - Thoracic Thymus
